# TG(20:1(11Z)/14:1(9Z)/20:5(5Z,8Z,11Z,14Z,17Z))

Organism: Homo sapiens
Source: Harmonizome dataset HMDB Metabolites of Enzymes
Set type: metabolite
Association: protein-metabolite associations by manual literature curation
Measurement: association by literature curation

Genes (34):
P4HB, DGAT2, APOA5, CPT1B, MTTP, APOE, MGLL, CPT2, PNPLA4, PNLIPRP1, CPT1A, DGAT1, LIPG, LIPC, LIPF, APOB, APOC3, CD36, PNPLA3, LIPA, MOGAT2, CEL, MOGAT3, CETP, APOA1,
PLB1, SLC27A1, MOGAT1, APOA4, PNLIPRP2, CES1, LPL, LIPE, PNLIP

Link: http://www.hmdb.ca/metabolites/HMDB50448
